Organism: Canis lupus familiaris
Source: Gene Ontology annotations
Aspect: biological process
Evidence codes: IBA biological aspect of ancestor; IEA electronic annotation

Genes annotated directly (1):
- WFDC1 (WAP four-disulfide core domain 1): involved in, IBA; IEA

Genes annotated directly: involved in, IEA (15):
ATAD3A, BMPR2, FAM107A, IGFBP7, IGFBPL1, ING5, KAT7, KAZALD1, KIF14, MAD2L2, MTOR, NUBP1, PTCH2, RPTOR, STK11

Further genes annotated to more specific terms (123):
CCDC85B, ARMC12, HDGFL2, NEDD4L, PRKN, TGFB1, KIF26A, IP6K2, SLIT2, ERBB2, UNC13A, ADAM15, INO80, CDKN2C, EXOSC4, DDX49, SMAD7, ULK1, SEMA3G, CXCL16, LATS2, MSX1, RERG, EPHA7, MYL2,
SEMA7A, SLIT3, HNF4A, CYP27B1, GJA1, OSTN, MT-III, SESN2, GAS1, MAP3K13, PLXNA3, SMAD4, CDKN2AIP, SPHK2, EXOSC9, EXOSC2, YAP1, ITSN2, SFRP2, KLHL22, ACVR1B, SFRP1, TGFB2, OSGIN2, RTN4,
LGI1, WT1, MMP14, POU4F2, DACT3, CEP43, SYT3, DIP2B, PSMD10, SUPV3L1, PTPRS, OSGIN1, GSK3A, ISLR2, PLAA, VIM, NAIF1, DCSTAMP, ISLR, BMP10, TAF9B, ZFYVE27, BDNF, STK3, INHBA,
ZNF639, CDKL5, TRPV2, FRZB, MAP2, TP53, MTPN, CCAR2, RASAL1, PLXNA4, BRCA1, PPP1R9B, CGRRF1, CDHR2, ST7L, PTPRJ, EGFR, SPHK1, CDKN2D, GDF2, DCUN1D3, SIN3A, TWF2, NME6, SH3BP4,
PPT1, SEMA3A, NCBP1, SLC25A33, ABL1, ULK2, SYT4, SOX17, PSRC1, EDN1, DBNL, ADAM10, MINAR1, CPNE9, CDKL3, DSCAM, SMURF1, TRIM32, EIF4G1, DCBLD2, RIMS1, SYT2, PHB1

GO term: regulation of cell growth
Any process that modulates the frequency, rate, extent or direction of cell growth.
Identifier: GO:0001558
Parent terms: is a regulation of growth; is a regulation of cellular component organization
Regulates: regulates cell growth
Child terms with annotated genes: regulation of cell growth by extracellular stimulus (1); positive regulation of cell growth (59); negative regulation of cell growth (66); regulation of cell growth involved in cardiac muscle cell development (2); regulation of extent of cell growth (29); regulation of chondrocyte hypertrophy (1); regulation of dendrite extension (13)
